# regulation of nitric-oxide synthase activity

Organism: Bos taurus
Source: Gene Ontology annotations
Aspect: biological process
Evidence codes: ISS sequence or structural similarity

Any process that modulates the activity of the enzyme nitric-oxide synthase.

Genes annotated directly (1):
- LEP (leptin): involved in, ISS

Further genes annotated to more specific terms (1):
- ESR1 (estrogen receptor 1)

Identifier: GO:0050999
Synonyms: nitric-oxide synthase regulator; NOS regulator; regulation of NOS activity
Parent terms: is a regulation of oxidoreductase activity
Child terms with annotated genes: positive regulation of nitric-oxide synthase activity (1)
